microRNA set: IFIT3
Species: Homo sapiens
Database: miEAA, miRTarBase mature

microRNAs (25):
- hsa-miR-4731-5p
- hsa-miR-6504-3p
- hsa-miR-7151-3p
- hsa-miR-5589-5p
- hsa-miR-124-3p
- hsa-miR-5003-5p
- hsa-miR-4252
- hsa-miR-3613-3p
- hsa-miR-202-5p
- hsa-miR-92b-3p
- hsa-miR-146a-5p
- hsa-miR-6807-5p
- hsa-miR-337-3p
- hsa-miR-570-3p
- hsa-miR-619-5p
- hsa-miR-99b-5p
- hsa-miR-5089-5p
- hsa-miR-6506-5p
- hsa-miR-3926
- hsa-miR-4438
- hsa-miR-100-5p
- hsa-miR-1-3p
- hsa-miR-3927-5p
- hsa-miR-99a-5p
- hsa-miR-512-3p
